Weyers acrofacial dysostosis
Homo sapiens, Enrichr library Rare Diseases AutoRIF Gene Lists

Set type: genes associated with a disease
Resource: https://amp.pharm.mssm.edu/geneshot/

Genes (14):
DYNC2H1 EVC EVC2 HP IFT122 IFT43 IFT80 LEPR MSX1 NEK1 REN TTC21B WDR19 WDR35
